microRNA set: AGGGUCU
Species: Homo sapiens
Database: miEAA, miRBase Seed family mature

microRNAs (1):
- hsa-miR-1182
